Organism: Homo sapiens
Source: Probes & Drugs

Targets (4):
- TEAD1 (TEA domain transcription factor 1): binding agent; biochemical pActivity 7.85
- TEAD2 (TEA domain transcription factor 2): binding agent
- TEAD3 (TEA domain transcription factor 3): binding agent
- TEAD4 (TEA domain transcription factor 4): binding agent

Compound: IAG933
